Compounds and their targets, DGIdb
Organism: Homo sapiens

6BETA-HYDROXYTESTOSTERONE: CYP2C19 (PharmGKB)
16alpha-hydroxytestosterone: CYP2C19 (PharmGKB)
11a-hydroxyprogesterone: CYP2C19 (PharmGKB)
6beta-hydroxyprogesterone: CYP2C19 (PharmGKB)
11alpha-hydroxytestosterone: CYP2C19 (PharmGKB)
NORMEPERIDINE: CYP2C19 (PharmGKB)
16alpha-hydroxyprogesterone: CYP2C19 (PharmGKB)
3-cyano-7-ethoxycoumarin: CYP2C19 (PharmGKB)
benzodiazepine derivatives: CYP2C19 (PharmGKB); GAL (PharmGKB)
COMPOUND 30 [PMID: 22239545]: CYP2C19 (inhibitor; GuideToPharmacology)
Calcineurin inhibitors: CYP2C8 (PharmGKB)
diclofenac acyl glucuronide: CYP2C8 (PharmGKB); UGT2B7 (PharmGKB)
(-)-USNIC ACID: CYP2C9 (DTC)
PD123319: CYP2C9 (DTC); AGTR2 (inhibitor; DTC, GuideToPharmacology); CYP2C19 (DTC)
N- (9-FLUORENYLMETHOXYCARBONYL)-L-LEUCINE: CYP2C9 (DTC); ALDH1A1 (DTC)
NSC-270156: CYP2C9 (DTC); CYP1A2 (DTC)
GNF-PF-1192: CYP2C9 (DTC); CYP2C19 (DTC)
NSC-28081: CYP2C9 (DTC); CYP2C19 (DTC)
DNDI1417155: CYP2C9 (DTC); CYP2C19 (DTC)
NSC-309895: CYP2C9 (DTC); CYP2C19 (DTC); CYP2D6 (DTC)
3-METHOXYFLAVONOL: CYP2C9 (DTC); CYP2C19 (DTC); CYP3A4 (DTC)
(S)-NITRENDIPINE: CYP2C9 (DTC); CYP2C19 (DTC); CYP3A4 (DTC)
ASARININ: CYP2C9 (DTC); CYP2D6 (DTC); CYP2C19 (DTC)
ETHAVERINE: CYP2C9 (DTC); CYP3A4 (DTC)
FAMPROFAZONE: CYP2C9 (DTC); CYP3A4 (DTC)
ARCTIGENIN: CYP2C9 (DTC); CYP3A4 (DTC)
ICILIN: CYP2C9 (DTC); EHMT2 (DTC); CYP2C19 (DTC)
NSC-125296: CYP2C9 (DTC); HIF1A (DTC)
NSC-292213: CYP2C9 (DTC); HPGD (DTC)
3-AMINOBENZAMIDE: CYP2C9 (DTC); HSD17B10 (DTC)
CI-966: CYP2C9 (DTC); SLC6A1 (inhibitor; GuideToPharmacology, TTD)
NSC-21588: CYP2C9 (DTC); TSHR (DTC)
ANTIPSYCHOTIC AGENT: CYP2C9 (NCI); CYP1A2 (NCI); PRL (NCI)
hydroxyphenytoin: CYP2C9 (PharmGKB)
7-hydroxy r-warfarin: CYP2C9 (PharmGKB)
7-hydroxy s-warfarin: CYP2C9 (PharmGKB)
COMPOUND 3 [PMID: 18255300]: CYP2C9 (inhibitor; GuideToPharmacology)
SKF-10047: CYP2D6 (DTC)
PIMETHIXENE: CYP2D6 (DTC)
PRIDINOL METHANESULFONATE: CYP2D6 (DTC)
